# MP_DECREASED_MYOCARDIAL_FIBER_SIZE

Organism: Mus musculus
Source: MSigDB 2026.2.Mm, Mammalian Phenotype Ontology

decreased size of the terminally differentiated, non-proliferative, cardiac muscle fibers, the multinucleated muscle cells of the heart

Members (15):
Tmem11, Slc6a6, Ddr2, Actc1dt, Myoz2, Lmna, Xirp2, Cxadr, Akt1, Cdkn1b, Tatdn1, Ppp3r1, Aars1, Emd, Phip

Exact source: MP:0004565
